CHRDL1 (Homo sapiens): relations recorded in curated interaction databases

CHRDL1 interacts with AP2M1 (IntAct/BioGRID) [PMID 30021884]; BMP4 (HPRD) [PMID 11441185]; CALCOCO2 (IntAct/BioGRID) [PMID 28514442, 33961781]; CREBBP (BioGRID) [PMID 32238831]; HECTD3 (IntAct/BioGRID) [PMID 28514442, 33961781]; LRP1B (IntAct/BioGRID) [PMID 28514442, 33961781]; PARP2 (IntAct) [PMID 21812934]; SNX27 (IntAct/BioGRID) [PMID 28514442]; UBR1 (BioGRID) [PMID 33961781]; ZNG1C (IntAct/BioGRID) [PMID 28514442, 33961781]; ZZEF1 (IntAct/BioGRID) [PMID 28514442, 33961781].